action potential (GO:0001508)
Homo sapiens, miEAA, GO Annotations indirect mature

microRNAs (160):
hsa-miR-5011-5p, hsa-miR-630, hsa-miR-17-5p, hsa-miR-1185-1-3p, hsa-miR-7974, hsa-miR-7850-5p, hsa-miR-519c-3p, hsa-miR-4311, hsa-miR-4696, hsa-miR-3941, hsa-miR-7-5p, hsa-miR-3117-5p, hsa-miR-587, hsa-miR-4639-5p, hsa-miR-3153, hsa-miR-519b-3p, hsa-miR-3929, hsa-miR-548b-3p, hsa-miR-483-5p, hsa-miR-153-5p, hsa-miR-3666, hsa-miR-3130-3p, hsa-miR-92a-3p, hsa-miR-6867-5p, hsa-miR-93-5p,
hsa-miR-301b-3p, hsa-miR-192-5p, hsa-miR-302c-3p, hsa-miR-582-5p, hsa-miR-653-5p, hsa-miR-548t-3p, hsa-miR-106a-5p, hsa-miR-6739-5p, hsa-miR-335-3p, hsa-miR-4668-3p, hsa-miR-367-3p, hsa-let-7f-1-3p, hsa-miR-142-3p, hsa-miR-512-3p, hsa-miR-7-2-3p, hsa-miR-301a-3p, hsa-miR-3171, hsa-miR-5695, hsa-miR-4775, hsa-miR-548c-3p, hsa-miR-129-2-3p, hsa-miR-588, hsa-miR-25-3p, hsa-miR-1185-2-3p, hsa-miR-514b-3p,
hsa-miR-7-1-3p, hsa-miR-3658, hsa-miR-130b-3p, hsa-miR-6871-5p, hsa-miR-190a-3p, hsa-miR-98-3p, hsa-miR-4796-3p, hsa-miR-548ap-3p, hsa-miR-5580-3p, hsa-miR-526b-3p, hsa-miR-603, hsa-miR-1276, hsa-miR-4742-3p, hsa-miR-767-5p, hsa-miR-3127-3p, hsa-miR-1277-5p, hsa-miR-6885-3p, hsa-miR-3922-5p, hsa-miR-501-5p, hsa-miR-21-5p, hsa-miR-548ah-5p, hsa-miR-4511, hsa-miR-4446-5p, hsa-miR-5589-3p, hsa-miR-197-3p,
hsa-miR-4307, hsa-let-7a-2-3p, hsa-miR-4435, hsa-miR-4789-5p, hsa-miR-129-1-3p, hsa-miR-210-3p, hsa-miR-32-5p, hsa-miR-190b-5p, hsa-miR-8485, hsa-miR-548aa, hsa-miR-4781-3p, hsa-miR-6832-3p, hsa-miR-590-3p, hsa-miR-6832-5p, hsa-miR-363-3p, hsa-miR-552-5p, hsa-miR-877-3p, hsa-miR-329-3p, hsa-miR-6756-3p, hsa-miR-570-3p, hsa-miR-362-3p, hsa-miR-411-5p, hsa-miR-130a-3p, hsa-miR-20a-5p, hsa-miR-4478,
hsa-miR-8064, hsa-miR-128-3p, hsa-miR-4695-3p, hsa-miR-129-5p, hsa-miR-4687-3p, hsa-miR-4753-5p, hsa-let-7f-2-3p, hsa-miR-3613-3p, hsa-miR-500a-5p, hsa-miR-4716-5p, hsa-miR-4668-5p, hsa-miR-6818-5p, hsa-miR-6767-3p, hsa-miR-147a, hsa-miR-574-5p, hsa-miR-3679-5p, hsa-miR-4701-5p, hsa-miR-454-3p, hsa-miR-6733-5p, hsa-miR-3145-5p, hsa-miR-215-5p, hsa-miR-1185-5p, hsa-miR-1-3p, hsa-miR-4295, hsa-miR-190a-5p,
hsa-miR-224-5p, hsa-miR-106b-5p, hsa-miR-7159-5p, hsa-miR-20b-5p, hsa-let-7g-3p, hsa-miR-1305, hsa-miR-5579-3p, hsa-miR-6826-3p, hsa-miR-3201, hsa-miR-6884-3p, hsa-miR-1250-3p, hsa-miR-193b-5p, hsa-miR-92b-3p, hsa-miR-505-3p, hsa-miR-4473, hsa-miR-6776-3p, hsa-miR-1257, hsa-miR-4755-3p, hsa-miR-519a-3p, hsa-miR-4791, hsa-miR-583, hsa-miR-3074-3p, hsa-let-7b-3p, hsa-miR-1303, hsa-miR-421,
hsa-let-7a-3p, hsa-let-7i-3p, hsa-miR-3187-3p, hsa-miR-519d-3p, hsa-miR-514a-3p, hsa-miR-3609, hsa-miR-520f-3p, hsa-miR-335-5p, hsa-miR-548s, hsa-miR-6505-5p
